# response to endoplasmic reticulum stress (GO:0034976)

Organism: Caenorhabditis elegans
Source: WormEnrichr library Coexpression Predicted GO Biological Process 2018
Set type: genes predicted for the term from their co-expression with genes already linked to it

Genes (200):
lin-17, par-1, hyl-2, sup-37, ebax-1, tag-123, unc-116, ssl-1, sfa-1, let-268, copb-2, chd-3, ptr-4, dhcr-24, ptrn-1, sec-15, sax-3, alg-1, meic-1, dep-1, sma-1, clec-78, elo-3, pha-1, set-16,
hpo-11, col-99, let-2, mig-23, gon-2, atgp-1, sel-2, syg-1, eef-1A.2, K02F3.2, aagr-3, jac-1, shn-1, agef-1, sec-16A.2, epg-3, gbf-1, ptr-1, dys-1, ace-2, unc-73, R03E9.2, dnj-7, bli-3, ile-2,
gon-1, dig-1, tftc-1, ver-3, snf-1, dpy-23, daf-8, zmp-2, spc-1, egl-10, tub-2, kcc-1, ddr-1, sqd-1, inx-16, nhx-8, fbxl-3, C05C8.7, dpy-2, sca-1, rpm-1, F54D1.6, cdh-4, vab-10, aat-3,
plx-2, let-413, mrp-1, copb-1, lam-2, eat-17, unc-33, epg-5, ten-1, uso-1, sdc-3, pezo-1, tol-1, rgl-1, pat-3, ctsa-2, mig-6, dlg-1, klc-2, crt-1, epi-1, unc-51, plx-1, stt-3, acn-1,
C14H10.3, deb-1, him-4, eef-1A.1, let-805, acy-3, unc-40, apa-2, lrk-1, pdi-2, pxn-2, uggt-1, myrf-2, pat-2, T12E12.6, phy-2, sma-9, peb-1, vab-19, hlb-1, copd-1, grdn-1, pry-1, hsp-3, eat-6,
gck-4, crb-1, piki-1, gap-2, cbp-1, Y41D4A.4, cdh-3, lrp-2, ptp-3, tsp-14, rig-6, blmp-1, magi-1, unc-52, nid-1, lrch-1, dre-1, mrp-5, dpy-1, dpy-7, copa-1, dpy-11, K02G10.5, smp-2, T04B8.5,
syg-2, let-653, cfi-1, unc-68, copg-1, vav-1, C14B9.2, tsg-101, unc-70, let-4, unc-53, madd-2, hecd-1, hgap-2, F26A10.2, zoo-1, unc-44, eps-8, emb-9, tbc-14, dpy-3, ppk-3, tln-1, rbc-1, cst-2,
cam-1, ebp-1, lrp-1, R09E10.5, dpy-18, nep-2, vps-50, src-1, vab-1, col-76, syd-2, etr-1, hxk-3, zfh-2, grh-1, slo-1, cpt-4, sptf-3, mca-3, ajm-1, unc-83, B0198.3, mboa-1, myrf-1, lam-1
